Organism: Sus scrofa
Source: Gene Ontology annotations
Aspect: biological process
Evidence codes: IBA biological aspect of ancestor; ISS sequence or structural similarity

Genes annotated directly (2):
- SLC44A4 (solute carrier family 44 member 4): involved in, ISS
- OTOP1 (otopetrin 1): involved in, IBA

GO term: otolith formation
The process that gives rise to an otolith. This process pertains to the initial formation of a structure from unspecified parts.
Identifier: GO:0032475
Parent terms: is a anatomical structure formation involved in morphogenesis; part of otolith morphogenesis
